adenylate cyclase-activating G protein-coupled receptor signaling pathway
Candida albicans SC5314, Gene Ontology annotations

A G protein-coupled receptor signaling pathway in which the signal is transmitted via the activation of adenylyl cyclase activity which results in an increase in the intracellular concentration of cyclic AMP (cAMP). This pathway is negatively regulated by phosphodiesterase, which cleaves cAMP and terminates the signaling.

Identifier: GO:0007189
Synonyms: adenylate cyclase-activating GPCR signaling pathway; G protein signaling, adenylate cyclase activating pathway; G protein signaling, adenylyl cyclase activating pathway; G protein signalling, adenylate cyclase activating pathway; G protein signalling, adenylyl cyclase activating pathway; G-protein signaling, adenylate cyclase activating pathway
Parent terms: is a adenylate cyclase-modulating G protein-coupled receptor signaling pathway
Child terms with annotated genes: adenylate cyclase-activating glucose-activated G protein-coupled receptor signaling pathway (4)
Aspect: biological process
Evidence codes: IBA biological aspect of ancestor; IEA electronic annotation; IMP mutant phenotype

Genes annotated directly (6):
- GPA2 (guanine nucleotide-binding protein subunit alpha): acts upstream of or within, IMP PMID:20558315 | involved in, IBA
- CSC25 (Ras family guanine nucleotide exchange factor): acts upstream of or within, IMP PMID:15673611
- TPK1 (cAMP-dependent protein kinase catalytic subunit TPK1): involved in, IBA
- GPR1 (Gpr1p): involved in, IBA
- BCY1 (cAMP-dependent protein kinase regulatory subunit): acts upstream of or within, IEA | involved in, IBA
- TPK2 (cAMP-dependent protein kinase catalytic subunit): acts upstream of or within, IEA | involved in, IBA

Further genes annotated to more specific terms (2):
CYR1, SRV2
